GO term: sulfate ion homeostasis
Species: Homo sapiens
Database: Gene Ontology annotations
Description: Any process involved in the maintenance of an internal steady state of sulfate ions within an organism or cell.
Identifier: GO:0055063
Synonyms: sulfate homeostasis; sulphate ion homeostasis
Parent terms: is a inorganic ion homeostasis
Aspect: biological process
Evidence codes: IMP mutant phenotype

Genes annotated directly (1):
- GLRX5 (glutaredoxin 5): involved in, IMP PMID:20364084
